microRNA set: colon epithelial cell migration (GO:0061580)
Species: Mus musculus
Database: miEAA, GO Annotations indirect mature

microRNAs (2):
mmu-miR-26a-5p, mmu-miR-7b-5p
